# hydroxypyruvate reductase (NADPH) activity

Organism: Rattus norvegicus
Source: Gene Ontology annotations
Aspect: molecular function
Evidence codes: ISO sequence orthology

Catalysis of the reaction: (R)-glycerate + NADP+ = 3-hydroxypyruvate + NADPH + H+.

Genes annotated directly (1):
- Grhpr (glyoxylate and hydroxypyruvate reductase): enables, ISO

Identifier: GO:0120509
Parent terms: is a hydroxypyruvate reductase [NAD(P)H] activity
